# P04384 Gamma aminobutyric acid synthesis

Organism: Homo sapiens
Source: miEAA, miRWalk Pathways mature

microRNAs (6):
- hsa-miR-24-3p
- hsa-miR-155-5p
- hsa-miR-215-5p
- hsa-miR-192-5p
- hsa-miR-335-5p
- hsa-miR-30c-5p
